Organism: Mus musculus
Source: CellMarker 2.0
Tissue: Pluripotent stem cell
Condition: normal

Marker genes (1):
- Hdc (histidine decarboxylase): experiment (PMID 33526011)

Cell type: Myeloid cell, Pluripotent stem cell
Cell Ontology: CL:0000763
Papers: Single-cell RNA-seq reveals a concomitant delay in differentiation and cell cycle of aged hematopoietic stem cells. BMC biology 2021 (PMID 33526011)
